Transcription factor: MSANTD4 (Myb/SANT DNA binding domain containing 4 with coiled-coils)
Species: Homo sapiens
Database: ChEA3 tissue library, lung
Content: genes co-expressed with the factor in samples of this tissue

Co-expressed genes (300):
AASDHPPT RCOR2 DLAT SCRT2 CPLX3 SOBP LZTS1 RP1-302G2.5 ATG5 POLR2B KCNH2 SYNDIG1 ZW10 KCNJ4 AC152010.1 HMX2 PSD2 APBA2 SMARCAD1 BRSK1 RASD2 OLIG1 OGDHL FNDC5 PIMREG
HPCA CRMP1 PDSS2 RP11-635O16.1 CUL5 ZFTA POU2AF2 NYAP1 CDK5R2 MTCO2P12 COL11A2 DEFA6 MYBPC2 BIVM-ERCC5 RANBP6 NCAM1 SOCS5 COPB1 KCNA2 CALR DIXDC1 DRD2 NKAPD1 MYT1 MAP3K7
SH2D6 AZGP1P1 ZSCAN9 FAM222A IGSF21 ALKBH8 MAPK8IP1 LOC102724560 FEZF1 TNNI1 GNG13 IGKV2OR2-10 ANO7 DPYSL5 HDAC2 HES6 CHD4 ARHGAP20 NOC3L MEX3A COL9A3 TMPRSS5 GPC2 STMN3 APPBP2
TTC3 EPRS1 XRCC5 UBE4A RECQL SDAD1 HOXC4 NHLH1 B4GALNT4 MTNAP1 LTN1 NFXL1 COPB2 XKR7 TCAF1 SEPTIN3 DDB1 SACS GJC3 POU4F1 BBS10 TP53BP1 PCDHGB3 B4GALT2 SCRN1
GOPC ANKIB1 CNIH2 TBC1D16 NKAIN1 RAB3GAP2 ZNF354C ANXA6 RBFOX2 CAPRIN1 SLC30A9 ALDH18A1 MARCKSL1 CCDC92B MYL6B RTL6 FAN1 VIRMA MIB1 SUPT20H SLC18A3 HDLBP CHAT CTNNA2 CHN1
PLRG1 CRHR1 KLHDC8A HOXC6 CORO2B MTMR4 SLC25A46 RSPO4 MICU2 NKX2-4 TMEM198 HMX3 ZNF134 CLTC CSNK2A1 ELP1 COPA COG6 CEND1 PFN2 PDZD4 NOXO1 PCBP4 SEC61A2 RP4-604G5.3
EXTL2 SYT7 EXOC2 LRCH2 CCDC14 ACTL6B MTMR9 PRAME IPO5 TSPYL4 G2E3 RB1CC1 TCF12 PCDHGB2 AASDH NCBP1 XRN2 CEP57 OSBPL8 CUL4A ZNF300 KCNC1 UBR7 USP28 TRIP12
HEPACAM2 SND1 SGCB CUL2 RPL6 TMEM151B BAZ1B MTRES1 MAST2 WDCP OR14A16 TFDP1 BTBD8 TMEM263 HTR3E SYNCRIP ZBTB6 GPR180 AC011290.5 MAP4K4 SLC8A2 ADGRA3 GPATCH4 MEX3C UBFD1
FBXO10 C6orf120 ULBP3 ZFP69B CACNA2D1 RP11-552F3.12 CRACD GDF11 CKAP5 DCAF7 ZZZ3 DYNC1I2 LMBRD2 IARS1 RPS6KC1 HCFC2 TRAPPC11 UFL1 KCTD17 DLL3 SKIC3 MAGEA9B FAM168A NCS1 SMG8
CUL7 TRERF1 MAN2A1 CCDC112 CSTF3 NONO KIF5B RCBTB1 SF3B3 ANKRD17 PCDHGA7 ZNF518B PRMT6 LRRC40 CNP PLCG1 HSPA12A GTF3C1 EDEM3 MAGEF1 TPP2 ZNF602P ARNT2 ZNF304 CAMSAP1
DIS3 SEC61A1 ZNF112 RPL23P2 MTX3 FUBP1 ZMYM2 APC RP11-65E22.2 ZFR RGS13 LRRC56 BTBD10 QRSL1 KLF12 ZNF132 CDK8 LRRC14B HMGB1P20 ZNF286A ITM2C CCT8 PGBD4P5 SLC25A12 DSEL
CTB-47B11.1 SRPK3 CDK6 NAA30 GPRASP2 PLEKHG5 FAT1 CKS1BP3 TMX3 PCDHGA4 UBE3A PITRM1 COPG1 TRIM44 NUP133 GARS1 ZBTB39 COG5 ELMOD2 MED23 BCAT1 LRRC17 LSM14B ZFP62 ZNF649
